Organism: Canis lupus familiaris
Source: Gene Ontology annotations
Aspect: cellular component
Evidence codes: IBA biological aspect of ancestor; IEA electronic annotation

Genes annotated directly (2):
- ACVR1: part of, IBA; IEA
- ACVRL1: part of, IEA

GO term: BMP receptor complex
A protein complex that acts as a receptor for bone morphogenetic proteins (BMPs); a homo- or heterodimer of type I and/or type II BMP receptor subunits.
Identifier: GO:0070724
Synonyms: bone morphogenetic protein receptor complex
Parent terms: is a plasma membrane signaling receptor complex
